Set: KSP1
Species: Saccharomyces cerevisiae
Database: YeastEnrichr library PPI Hubs BioGRID 2018
Set type: interaction partners of the named gene

Genes (242):
ACE2 ADD37 ADE1 ADH4 ADH7 ADK1 AIM3 ALA1 AMD1 APD1 AQR1 ARC1 ARO1 ARP8 AST1 ATG20 ATG8 ATG9 ATP16 ATS1 AVT3 BCK1 BDF2 BEM1 BIK1
BIM1 BMS1 BUD27 CAM1 CCC1 CCT6 CCW22 CDC13 CDC28 CDC55 CHA4 CHS1 CMP2 CRM1 CRZ1 CSE4 CUP9 CUZ1 CYB2 CYC3 DBP7 DEP1 DHH1 DIG2 DOM34
DTD1 EAF7 ENP1 EUC1 FAP7 FMP48 FPK1 FRT2 GCN20 GLC7 GLO3 GPI12 GPR1 GRS1 GSP1 GSR1 GSY2 GUS1 HAC1 HAS1 HEK2 HEL2 HHT1 HHT2 HSP82
HUT1 IFA38 IPI3 IST2 ISW1 KDX1 KIN2 KIN82 KKQ8 KOG1 KSP1 LAA2 LAF1 LAS17 LEO1 LFT1 LGE1 LHP1 LIP5 LSB3 LSM7 LST8 LYS21 LYS4 MAC1
MFT1 MGM1 MRPS28 MRX11 MRX9 MSB3 MSD1 MSK1 MST27 NAR1 NAT3 NCL1 NDJ1 NGL2 NGR1 NHP10 NPL4 NVJ2 OSH2 PAH1 PAR32 PBP2 PBR1 PCL1 PDI1
PEP7 PET9 PEX1 PFK2 PHO85 PKP2 PPN2 PRE10 PRI2 PRX1 PSY2 PTH2 PTP2 PUF3 RCM1 RET1 RGS2 RIM4 RKM4 RLI1 RMD8 RNH70 RNR4 RNT1 RPB10
RPB5 RPB8 RPS16A RPT2 RRP5 RSA3 RTK1 SAS10 SCJ1 SDO1 SEC2 SEC62 SFK1 SGS1 SHE3 SHE4 SIS1 SKT5 SLM3 SLT2 SLX5 SLY41 SOF1 SOL2 SPO21
SPT16 SPT21 SPT8 SRO7 SRP1 SRS2 SSB2 STB2 TCO89 TDA1 TEF2 THS1 TIF11 TIF4631 TIF4632 TOR1 TPD3 TPK2 TPK3 TPS2 TRA1 TRM13 TRM8 TSC10 TYW1
UBA1 UBC9 UBP10 UBP13 UBP9 UBX5 UBX7 UGA4 ULP2 VAM6 VAS1 VHR2 VHS2 VPS27 WHI3 YAP6 YBR138C YBR225W YCK2 YCR099C YDJ1 YDR034C-C YDR170W-A YEF3 YGR027W-A
YGR038C-A YHR033W YKR070W YLR257W YME2 YML045W-A YML083C YML6 YMR155W YNL054W-A YOL103W-A YPL150W YPL257W-A YPR137C-A YPR158C-C YPR158W-A YRR1
